GOBP_OVULATION_CYCLE_PROCESS
Homo sapiens, MSigDB 2026.2.Hs, GO biological process

ovulation cycle process

Exact source: GO:0022602

Members (32):
AMH, BMPR1B, CASP2, CASP3, CGA, EREG, FSHB, FSHR, GDF9, INHBA, LEP, LHCGR, MMP19, MMP2, MSTN, NOTCH1, NPPC, NPR2, NPY5R, NR5A2, NRIP1, PDGFRA, PTPRN, RETN, ROBO2,
SLIT2, SLIT3, TGFB2, TGFB3, TNFAIP6, ZNF830, ZP3
